# NCI-H2087

Organism: Homo sapiens
Source: Harmonizome dataset GDSC Cell Line Gene Expression Profiles
Set type: cell line
Association: gene-cell line associations by differential expression of gene across cell lines
Measurement: gene expression by microarray

High expression (137):
PARD3, DAZAP2, SLC4A1AP, EIF4B, GOLGA3, GALNT6, ATP12A, CYP27B1, IK, SCFD1, SRPRA, YARS2, SPTB, CLIP4, CTDSP2, SRP54, ANKRA2, ACP6, CCNH, ANKHD1, EEF1AKMT3, SLC4A8, TSFM, WDR55, USP39,
ATXN2, CASP4, SCEL, SMYD5, TEP1, CUL2, TSPAN31, MBIP, NSA2, GFPT1, TSPAN3, TMEM70, BPIFA1, TCN1, WDR37, COG2, NOL6, RHD, PSME4, OR10H1, METTL1, CDK4, HTRA2, ADGRF5, HMGB3P1,
ASPH, RGS17, PELO, BRDT, CAST, AKAP6, OS9, ARHGAP5, GTF2B, AVIL, MPHOSPH10, IMMT, SNRNP27, CCT4, SEC24A, SH3YL1, THUMPD2, DUSP5, CTNNA1, MSTO1, RHCE, PELI1, DGUOK, ARL6IP5, PAEP,
MYO6, PADI1, INO80B, FMO5, AARS1, FNDC4, PRKAB1, UBAP1, SLC9A5, TOP1, TMC5, ABI1, H4C13, GTPBP4, KDR, PREB, NUDT21, REN, SRPX2, SLC12A6, CD55, ZNRD2, UBA3, ARCN1, CTSC,
CGREF1, CSNK1A1, TTC27, GRAMD1C, CLDN10, GLS2, PPP1CB, MERTK, BCAS2, LPIN2, ENDOD1, ELL2, SMPDL3B, COPG1, GCKR, PRORP, KHNYN, ZNF654, GADD45A, ALCAM, CCDC14, COPB2, DCAF13, RBM39, SLCO4C1,
YIPF5, ACIN1, CNNM4, ADM2, SRSF8, VPS54, KDM4D, SLC9A7, IL36R, ITCH, ACAD8, ABCA4

Low expression (147):
- RAB9A (RAB9A, member RAS oncogene family)
- TRAPPC2 (trafficking protein particle complex subunit 2)
- TMEM50A (transmembrane protein 50A)
- COQ8B (coenzyme Q8B)
- SNRPD2 (small nuclear ribonucleoprotein D2 polypeptide)
- RELB (RELB proto-oncogene, NF-kB subunit)
- PRMT1 (protein arginine methyltransferase 1)
- CPA4 (carboxypeptidase A4)
- TMA7 (translation machinery associated 7 homolog)
- MS4A5 (membrane spanning 4-domains A5)
- NELL2 (neural EGFL like 2)
- WTAP (WT1 associated protein)
- CDC27 (cell division cycle 27)
- PRP4K (pre-mRNA processing factor kinase PRP4K)
- TRPV4 (transient receptor potential cation channel subfamily V member 4)
- PPP2R1A (protein phosphatase 2 scaffold subunit Aalpha)
- UQCRFS1 (ubiquinol-cytochrome c reductase, Rieske iron-sulfur polypeptide 1)
- PTCH2 (patched 2)
- TSPY1 (testis specific protein Y-linked 1)
- CCL19 (C-C motif chemokine ligand 19)
- H2BC17 (H2B clustered histone 17)
- DBF4B (DBF4B-CDC7 kinase regulatory subunit)
- KCTD9 (potassium channel tetramerization domain containing 9)
- SPATA1 (spermatogenesis associated 1)
- RAP1GDS1 (Rap1 GTPase-GDP dissociation stimulator 1)
- EIF1AX (eukaryotic translation initiation factor 1A X-linked)
- TMEM47 (transmembrane protein 47)
- PSMA7 (proteasome 20S subunit alpha 7)
- DNM2 (dynamin 2)
- SMAD2 (SMAD family member 2)
- KRT14 (keratin 14)
- RHAG (Rh associated glycoprotein)
- TXNL4A (thioredoxin like 4A)
- NDUFB2 (NADH:ubiquinone oxidoreductase subunit B2)
- ERF (ETS2 repressor factor)
- SYP (synaptophysin)
- ARL3 (ARF like GTPase 3)
- ERMAP (erythroblast membrane associated protein (Scianna blood group))
- CNOT9 (CCR4-NOT transcription complex subunit 9)
- TOPORS (TOP1 binding arginine/serine rich protein, E3 ubiquitin ligase)
- LRRTM2 (leucine rich repeat transmembrane neuronal 2)
- OLR1 (oxidized low density lipoprotein receptor 1)
- NFIX (nuclear factor I X)
- TXNL1 (thioredoxin like 1)
- CACNA1G (calcium voltage-gated channel subunit alpha1 G)
- ART1 (ADP-ribosyltransferase 1)
- HTR6 (5-hydroxytryptamine receptor 6)
- SCN11A (sodium voltage-gated channel alpha subunit 11)
- UQCR11 (ubiquinol-cytochrome c reductase, complex III subunit XI)
- MTCP1 (mature T cell proliferation 1)
- MARCHF7 (membrane associated ring-CH-type finger 7)
- ATP5F1E (ATP synthase F1 subunit epsilon)
- DENND1A (DENN domain containing 1A)
- EPHA3 (EPH receptor A3)
- NUP62 (nucleoporin 62)
- SLC16A2 (solute carrier family 16 member 2)
- SSX2 (SSX family member 2)
- ZCCHC2 (zinc finger CCHC-type containing 2)
- SP2 (Sp2 transcription factor)
- ITGAE (integrin subunit alpha E)
- CHST11 (carbohydrate sulfotransferase 11)
- ULK2 (unc-51 like autophagy activating kinase 2)
- ITPR2 (inositol 1,4,5-trisphosphate receptor type 2)
- GRHPR (glyoxylate and hydroxypyruvate reductase)
- CD96 (CD96 molecule)
- PHF14 (PHD finger protein 14)
- DPYSL4 (dihydropyrimidinase like 4)
- ADH1A (alcohol dehydrogenase 1A (class I), alpha polypeptide)
- COL9A1 (collagen type IX alpha 1 chain)
- RAPGEF1 (Rap guanine nucleotide exchange factor 1)
- FGF2 (fibroblast growth factor 2)
- LILRP2 (leukocyte immunoglobulin-like receptor pseudogene 2)
- CHMP7 (charged multivesicular body protein 7)
- ZNF286A (zinc finger protein 286A)
- PTGES2 (prostaglandin E synthase 2)
- RPS19 (ribosomal protein S19)
- APPBP2 (amyloid beta precursor protein binding protein 2)
- GZMB (granzyme B)
- MGAT3 (beta-1,4-mannosyl-glycoprotein 4-beta-N-acetylglucosaminyltransferase)
- ICOS (inducible T cell costimulator)
- HCN2 (hyperpolarization activated cyclic nucleotide gated potassium and sodium channel 2)
- KEAP1 (kelch like ECH associated protein 1)
- PRDM5 (PR/SET domain 5)
- IL21R (interleukin 21 receptor)
- SGCB (sarcoglycan beta)
- VDAC3 (voltage dependent anion channel 3)
- HOXD4 (homeobox D4)
- HNRNPR (heterogeneous nuclear ribonucleoprotein R)
- TRPC4 (transient receptor potential cation channel subfamily C member 4)
- RFPL1 (ret finger protein like 1)
- CARM1 (coactivator associated arginine methyltransferase 1)
- ISCA1 (iron-sulfur cluster assembly 1)
- ESS2 (ess-2 spliceosome associated protein)
- UROS (uroporphyrinogen III synthase)
- CLDN14 (claudin 14)
- NEK1 (NIMA related kinase 1)
- ERCC1 (ERCC excision repair 1, endonuclease non-catalytic subunit)
- IL2RA (interleukin 2 receptor subunit alpha)
- GALNT1 (polypeptide N-acetylgalactosaminyltransferase 1)
- CNOT7 (CCR4-NOT transcription complex subunit 7)
- TNNI1 (troponin I1, slow skeletal type)
- UBE2A (ubiquitin conjugating enzyme E2 A)
- HDDC2 (HD domain containing 2)
- NOX5 (NADPH oxidase 5)
- EPB41L2 (erythrocyte membrane protein band 4.1 like 2)
- RAB8A (RAB8A, member RAS oncogene family)
- MARK4 (microtubule affinity regulating kinase 4)
- DSPP (dentin sialophosphoprotein)
- ASTN1 (astrotactin 1)
- RFX2 (regulatory factor X2)
- CEBPE (CCAAT enhancer binding protein epsilon)
- OR7E156P (olfactory receptor family 7 subfamily E member 156 pseudogene)
- NCOA6 (nuclear receptor coactivator 6)
- CD5 (CD5 molecule)
- APOBR (apolipoprotein B receptor)
- SMC1A (structural maintenance of chromosomes 1A)
- WNT6 (Wnt family member 6)
- NDUFA6 (NADH:ubiquinone oxidoreductase subunit A6)
- XPA (XPA, DNA damage recognition and repair factor)
- MAP3K15 (mitogen-activated protein kinase kinase kinase 15)
- FN3KRP (fructosamine 3 kinase related protein)
- ATP5F1A (ATP synthase F1 subunit alpha)
- HMHB1 (histocompatibility minor HB-1)
- CD1C (CD1c molecule)
- ICAM5 (intercellular adhesion molecule 5)
- AMELX (amelogenin X-linked)
- PDE7B (phosphodiesterase 7B)
- TBCB (tubulin folding cofactor B)
- ZBED1 (zinc finger BED-type containing 1)
- ZPBP (zona pellucida binding protein)
- ZNF428 (zinc finger protein 428)
- ZBTB5 (zinc finger and BTB domain containing 5)
- CALML5 (calmodulin like 5)
- MYH7 (myosin heavy chain 7)
- ROBO1 (roundabout guidance receptor 1)
- TM7SF3 (transmembrane 7 superfamily member 3)
- PIK3C2G (phosphatidylinositol-4-phosphate 3-kinase catalytic subunit type 2 gamma)
- APC2 (APC regulator of Wnt signaling pathway 2)
- SLA (Src like adaptor)
- PDE1B (phosphodiesterase 1B)
- COL1A2 (collagen type I alpha 2 chain)
- CA4 (carbonic anhydrase 4)
- TBX10 (T-box transcription factor 10)
- LAIR2 (leukocyte associated immunoglobulin like receptor 2)
- ATP5MC3 (ATP synthase membrane subunit c locus 3)
- MBNL3 (muscleblind like splicing regulator 3)
- OPRM1 (opioid receptor mu 1)
